# DNA replication

Organism: Mus musculus
Source: Enrichr library KEGG 2019 Mouse
Set type: genes taking part in a curated pathway
Resource: https://www.kegg.jp/

Genes (35):
- Pold3 (polymerase (DNA-directed), delta 3, accessory subunit)
- Mcm3 (minichromosome maintenance complex component 3)
- Fen1 (flap structure specific endonuclease 1)
- Pold2 (polymerase (DNA directed), delta 2, regulatory subunit)
- Mcm4 (minichromosome maintenance complex component 4)
- Prim2 (DNA primase, p58 subunit)
- Mcm5 (minichromosome maintenance complex component 5)
- Pole2 (polymerase (DNA directed), epsilon 2 (p59 subunit))
- Rnaseh2c (ribonuclease H2, subunit C)
- Prim1 (DNA primase, p49 subunit)
- Rfc1 (replication factor C (activator 1) 1)
- Rfc2 (replication factor C (activator 1) 2)
- Mcm7 (minichromosome maintenance complex component 7)
- Pola1 (polymerase (DNA directed), alpha 1)
- Rfc5 (replication factor C (activator 1) 5)
- Rnaseh2b (ribonuclease H2, subunit B)
- Ssbp1 (single-stranded DNA binding protein 1)
- Rpa1 (replication protein A1)
- Pole3 (polymerase (DNA directed), epsilon 3 (p17 subunit))
- Rfc4 (replication factor C (activator 1) 4)
- Pold4 (polymerase (DNA-directed), delta 4)
- Rpa2 (replication protein A2)
- Dna2 (DNA replication helicase/nuclease 2)
- Pola2 (polymerase (DNA directed), alpha 2)
- Pcna (proliferating cell nuclear antigen)
- Pole4 (polymerase (DNA-directed), epsilon 4 (p12 subunit))
- Rfc3 (replication factor C (activator 1) 3)
- Pole (polymerase (DNA directed), epsilon)
- Rnaseh1 (ribonuclease H1)
- Mcm2 (minichromosome maintenance complex component 2)
- Rnaseh2a (ribonuclease H2, large subunit)
- Pold1 (polymerase (DNA directed), delta 1, catalytic subunit)
- Lig1 (ligase I, DNA, ATP-dependent)
- Rpa3 (replication protein A3)
- Mcm6 (minichromosome maintenance complex component 6)
